# dominant optic atrophy plus syndrome

Organism: Homo sapiens
Source: Alliance of Genome Resources disease annotations
Evidence codes: IAGP association of genotype and phenotype; IEA electronic annotation

A syndrome characterized by visual loss and sensorineural hearing loss with onset in childhood and associated with other symptoms including; progressive external ophthalmoplegia, muscle cramps, hyperreflexia, and ataxia that has material basis in heterozygous mutation in the OPA1 gene on chromosome 3q29.

Associated genes (1):
- OPA1 (OPA1 mitochondrial dynamin like GTPase): implicated, IAGP | implicated via orthology, IEA based on MGM1 (Sce)

Identifier: DOID:0111340
Synonyms: AUTOSOMAL DOMINANT OPTIC ATROPHY PLUS SYNDROME; DOA+; OPA1-RELATED OPTIC ATROPHY WITH OR WITHOUT EXTRAOCULAR FEATURES; optic atrophy 1 and deafness; optic atrophy plus syndrome; optic atrophy with or without deafness, ophthalmoplegia, myopathy, ataxia, and neuropathy
Parent terms: is a autosomal dominant disease; is a sensorineural hearing loss; is a syndrome; is a Hereditary Optic Atrophies
